photoreceptor inner segment
Mus musculus, Gene Ontology annotations

The inner segment of a vertebrate photoreceptor containing mitochondria, ribosomes and membranes where opsin molecules are assembled and passed to be part of the outer segment discs.

Identifier: GO:0001917
Parent terms: is a cellular anatomical structure
Child terms with annotated genes: photoreceptor inner segment membrane (2)
Aspect: cellular component
Evidence codes: EXP inferred from experiment; IBA biological aspect of ancestor; IDA direct assay; IEA electronic annotation; IMP mutant phenotype; ISO sequence orthology; ISS sequence or structural similarity

Genes annotated directly (68):
- 2700049A03Rik (RIKEN cDNA 2700049A03 gene): located in, EXP PMID:26386247; IEA; ISO
- Adgrv1 (adhesion G protein-coupled receptor V1): located in, EXP PMID:20502675; EXP PMID:24334608; IEA
- Aipl1 (aryl hydrocarbon receptor-interacting protein-like 1): located in, IDA (part of retina) PMID:14555765
- Arr3 (arrestin 3, retinal): located in, EXP PMID:28151698; IEA; ISO PMID:23704327
- Asrgl1 (asparaginase like 1): located in, IDA PMID:27106100
- Atp1a3 (ATPase, Na+/K+ transporting, alpha 3 polypeptide): located in, IDA (part of retina; existence overlaps infant stage) PMID:21196491
- Atp1b2 (ATPase, Na+/K+ transporting, beta 2 polypeptide): located in, IDA (part of retina; existence overlaps infant stage) PMID:21196491
- Bbs4 (Bardet-Biedl syndrome 4): located in, IDA (part of photoreceptor layer inner segment) PMID:18022666
- Bsg (basigin): located in, EXP PMID:11853760; IDA PMID:25957687; IMP PMID:11853760; IEA
- Ccdc66 (coiled-coil domain containing 66): is active in, IBA | located in, IDA PMID:19777273; IEA; ISO
- Cdh23 (cadherin related 23 (otocadherin)): located in, IDA PMID:14578428
- Cep250 (centrosomal protein 250): located in, IDA PMID:30998843; IEA
- Cerkl (ceramide kinase-like): located in, IDA (part of photoreceptor cell; part of retina inner nuclear layer) PMID:23142158
- Cfap418 (cilia and flagella associated protein 418): located in, IDA PMID:29440555; IEA
- Cib2 (calcium and integrin binding family member 2): located in, IDA PMID:23023331; IEA
- Crb1 (crumbs family member 1, photoreceptor morphogenesis associated): located in, EXP PMID:11850625; IEA; ISO
- Crocc (ciliary rootlet coiled-coil, rootletin): located in, IDA (part of retinal rod cell; part of retina) PMID:23178122
- Dnm1 (dynamin 1): located in, IDA (part of retina) PMID:23746204; IEA
- Dnm2 (dynamin 2): located in, IDA (part of retina) PMID:23746204; IEA
- Dnm3 (dynamin 3): located in, IDA (part of retina) PMID:23746204; IEA
- Dram2 (DNA-damage regulated autophagy modulator 2): located in, IDA PMID:25983245; IEA
- Dynlt1b (dynein light chain Tctex-type 1B): located in, IDA PMID:10399916
- Eno2 (enolase 2, gamma neuronal): located in, IDA (part of retinal cone cell) PMID:9364238
- Fam161a (family with sequence similarity 161, member A): located in, IDA PMID:22791751; ISO
- Gnat1 (G protein subunit alpha transducin 1): located in, IDA PMID:31696965; IEA; ISO
- Gnat2 (G protein subunit alpha transducin 2): is active in, IBA | located in, EXP PMID:31696965; IEA; ISO
- Gnb5 (guanine nucleotide binding protein (G protein), beta 5): located in, IDA (part of retinal rod cell) PMID:23555598
- Gngt1 (guanine nucleotide binding protein (G protein), gamma transducing activity polypeptide 1): located in, ISO; IEA
- Guca1a (guanylate cyclase activator 1a (retina)): is active in, IBA | located in, IDA PMID:9620085; IEA; ISO
- Guca1b (guanylate cyclase activator 1B): is active in, IBA | located in, EXP PMID:9620085; IEA; ISO
- Guk1 (guanylate kinase 1): located in, IDA PMID:29515371; IEA
- Hkdc1 (hexokinase domain containing 1): located in, IDA PMID:30085091; IEA
- Hspa8 (heat shock protein family A (Hsp70) member 8): located in, ISO; IEA
- Impg1 (interphotoreceptor matrix proteoglycan 1): located in, EXP PMID:10995555; IEA
- Inha (inhibin alpha): located in, ISO; IEA
- Kif17 (kinesin family member 17): located in, IDA PMID:19384852
- Kifap3 (kinesin-associated protein 3): located in, IDA PMID:19384852
- Magi2 (membrane associated guanylate kinase, WW and PDZ domain containing 2): located in, IDA PMID:24608321; IEA
- Myo3a (myosin IIIA): is active in, IBA | located in, IDA (part of retina layer) PMID:19332056; IEA
- Myo3b (myosin IIIB): is active in, IBA | located in, IDA PMID:19332056; IEA
- Myo7a (myosin VIIA): located in, ISS; ISO
- Opn1sw (opsin 1 (cone pigments), short-wave-sensitive (color blindness, tritan)): located in, EXP PMID:21219924; IEA
- Pcare (photoreceptor cilium actin regulator): is active in, IBA | located in, IDA (part of retinal cone cell) PMID:25616964; IDA (part of retinal rod cell) PMID:25616964; IEA
- Pdc (phosducin): located in, ISS; IEA
- Pde6d (phosphodiesterase 6D, cGMP-specific, rod, delta): located in, IDA PMID:17496142
- Pip4k2a (phosphatidylinositol-5-phosphate 4-kinase, type II, alpha): located in, IEA
- Pkm (pyruvate kinase, muscle): located in, IDA PMID:26780311
- Prph2 (peripherin 2): located in, EXP PMID:17260955; EXP PMID:26406599; IEA
- Rcvrn (recoverin): located in, EXP PMID:15882641; EXP PMID:15961391; EXP PMID:28151698; IEA
- Rd3 (retinal degeneration 3): located in, IDA PMID:21078983; IDA PMID:29515371; IEA
- Rdh11 (retinol dehydrogenase 11): located in, IDA PMID:15790565
- Rdh12 (retinol dehydrogenase 12): located in, IDA PMID:12226107
- Reep6 (receptor accessory protein 6): located in, ISS; ISO
- Rgs9 (regulator of G-protein signaling 9): located in, IDA (part of retinal rod cell) PMID:23555598
- Rho (rhodopsin): located in, IDA PMID:10399916; IEA; ISO PMID:11773008
- Rp1 (retinitis pigmentosa 1 (human)): located in, IDA PMID:11773008; IEA; ISO
- Rs1 (retinoschisis (X-linked, juvenile) 1 (human)): located in, IDA (part of retina; existence overlaps infant stage) PMID:21196491
- Sag (S-antigen, retina and pineal gland (arrestin)): is active in, IBA | located in, IDA PMID:12716919; IDA (part of retina) PMID:22869374; IEA; ISO
- Shank2 (SH3 and multiple ankyrin repeat domains 2): located in, IDA PMID:19299912 | part of, IDA PMID:19299912
- Slc2a1 (solute carrier family 2 (facilitated glucose transporter), member 1): located in, IDA PMID:25957687; IEA
- Snap25 (synaptosomal-associated protein 25): located in, EXP PMID:26406599; IEA
- Sptbn2 (spectrin beta, non-erythrocytic 2): located in, ISO PMID:23704327
- Stx3 (syntaxin 3): located in, EXP PMID:26406599; IMP PMID:33974130; IEA
- Tulp1 (TUB like protein 1): located in, IDA (part of retina) PMID:10549638; IDA (part of retina) PMID:11481257; IDA (part of retina) PMID:17525220; IDA PMID:19218615
- Ush1c (USH1 protein network component harmonin): is active in, IBA | located in, IDA PMID:14578428; IDA (part of retina) PMID:17906286; ISO
- Ush1g (USH1 protein network component sans): is active in, IBA | located in, IDA (part of retina) PMID:17906286; EXP PMID:24608321; IEA; ISO
- Ush2a (usherin): located in, EXP PMID:20502675; IDA PMID:21212183; EXP PMID:24334608; IEA; 1 more
- Whrn (whirlin): colocalizes with, ISS | located in, IDA (part of retina) PMID:17906286; EXP PMID:20502675; EXP PMID:24334608; IEA; 1 more

Genes annotated directly: located in, ISS; IEA; ISO (6):
- Idh3g (isocitrate dehydrogenase 3 (NAD+), gamma)
- Arl16 (ADP-ribosylation factor-like 16)
- Usp45 (ubiquitin specific petidase 45)
- Zbed4 (zinc finger, BED type containing 4)
- Mak (male germ cell-associated kinase)
- Epb41l5 (erythrocyte membrane protein band 4.1 like 5)

Genes annotated directly: located in, ISO (4):
- Phlpp2 (PH domain and leucine rich repeat protein phosphatase 2)
- Rapgef4 (Rap guanine nucleotide exchange factor (GEF) 4)
- Gnb1 (guanine nucleotide binding protein (G protein), beta 1)
- Nos1 (nitric oxide synthase 1, neuronal)

Shown not to apply (1):
- Myo7a : located in, IDA PMID:8842737

Further genes annotated to more specific terms (1):
Ank2
